Organism: Homo sapiens
Source: GTRD 20.06 (part 2 of 3)
Method: at least one ChIP-seq meta-cluster of the factor in the promoter, -1000 to +100 bp from the transcription start site

Bound genes, continued:
ENSG00000256100, ENSG00000256206, ENSG00000256377, ENSG00000256500, ENSG00000256566, ENSG00000256591, ENSG00000256632, ENSG00000256720, ENSG00000256825, ENSG00000256861, ENSG00000256966, ENSG00000257052, ENSG00000257135, ENSG00000257252, ENSG00000257303, ENSG00000257390, ENSG00000257433, ENSG00000257800, ENSG00000257839, ENSG00000257921, ENSG00000258017, ENSG00000258072, ENSG00000258082, ENSG00000258101, ENSG00000258186,
ENSG00000258256, ENSG00000258285, ENSG00000258311, ENSG00000258325, ENSG00000258384, ENSG00000258457, ENSG00000258465, ENSG00000258474, ENSG00000258527, ENSG00000258633, ENSG00000258653, ENSG00000258655, ENSG00000258674, ENSG00000258677, ENSG00000258704, ENSG00000258777, ENSG00000258790, ENSG00000258826, ENSG00000258881, ENSG00000258924, ENSG00000259066, ENSG00000259080, ENSG00000259088, ENSG00000259132, ENSG00000259164,
ENSG00000259316, ENSG00000259319, ENSG00000259338, ENSG00000259347, ENSG00000259349, ENSG00000259467, ENSG00000259522, ENSG00000259556, ENSG00000259595, ENSG00000259685, ENSG00000259687, ENSG00000259699, ENSG00000259709, ENSG00000259753, ENSG00000259775, ENSG00000259788, ENSG00000259924, ENSG00000259943, ENSG00000260000, ENSG00000260018, ENSG00000260031, ENSG00000260170, ENSG00000260213, ENSG00000260281, ENSG00000260290,
ENSG00000260342, ENSG00000260350, ENSG00000260352, ENSG00000260498, ENSG00000260526, ENSG00000260537, ENSG00000260572, ENSG00000260608, ENSG00000260669, ENSG00000260735, ENSG00000260851, ENSG00000261054, ENSG00000261071, ENSG00000261202, ENSG00000261348, ENSG00000261423, ENSG00000261427, ENSG00000261431, ENSG00000261485, ENSG00000261574, ENSG00000261575, ENSG00000261717, ENSG00000261863, ENSG00000261884, ENSG00000262001,
ENSG00000262099, ENSG00000262147, ENSG00000262294, ENSG00000262302, ENSG00000262560, ENSG00000262583, ENSG00000262623, ENSG00000262660, ENSG00000262879, ENSG00000263370, ENSG00000263620, ENSG00000263627, ENSG00000264070, ENSG00000264538, ENSG00000264630, ENSG00000264834, ENSG00000265028, ENSG00000265257, ENSG00000265342, ENSG00000265690, ENSG00000265818, ENSG00000265888, ENSG00000266501, ENSG00000266929, ENSG00000266933,
ENSG00000266969, ENSG00000267001, ENSG00000267002, ENSG00000267047, ENSG00000267084, ENSG00000267140, ENSG00000267174, ENSG00000267179, ENSG00000267261, ENSG00000267278, ENSG00000267280, ENSG00000267282, ENSG00000267314, ENSG00000267334, ENSG00000267385, ENSG00000267396, ENSG00000267416, ENSG00000267475, ENSG00000267477, ENSG00000267518, ENSG00000267532, ENSG00000267595, ENSG00000267598, ENSG00000267629, ENSG00000267676,
ENSG00000267699, ENSG00000267725, ENSG00000267740, ENSG00000267750, ENSG00000267751, ENSG00000267858, ENSG00000267905, ENSG00000268061, ENSG00000268750, ENSG00000268784, ENSG00000269026, ENSG00000269038, ENSG00000269139, ENSG00000269242, ENSG00000269303, ENSG00000269469, ENSG00000269961, ENSG00000269968, ENSG00000270177, ENSG00000270299, ENSG00000270344, ENSG00000270419, ENSG00000270562, ENSG00000270598, ENSG00000270761,
ENSG00000271040, ENSG00000271119, ENSG00000271150, ENSG00000271253, ENSG00000271335, ENSG00000271443, ENSG00000271711, ENSG00000271784, ENSG00000271793, ENSG00000271853, ENSG00000271855, ENSG00000271888, ENSG00000271918, ENSG00000272086, ENSG00000272146, ENSG00000272162, ENSG00000272172, ENSG00000272192, ENSG00000272273, ENSG00000272277, ENSG00000272410, ENSG00000272438, ENSG00000272459, ENSG00000272523, ENSG00000272524,
ENSG00000272525, ENSG00000272647, ENSG00000272677, ENSG00000272693, ENSG00000272762, ENSG00000272772, ENSG00000272869, ENSG00000272888, ENSG00000272931, ENSG00000272933, ENSG00000272967, ENSG00000272969, ENSG00000273004, ENSG00000273049, ENSG00000273154, ENSG00000273155, ENSG00000273171, ENSG00000273217, ENSG00000273259, ENSG00000273269, ENSG00000273270, ENSG00000273341, ENSG00000273345, ENSG00000273596, ENSG00000273674,
ENSG00000273734, ENSG00000274414, ENSG00000274430, ENSG00000274760, ENSG00000274922, ENSG00000275161, ENSG00000275198, ENSG00000275294, ENSG00000275307, ENSG00000275515, ENSG00000275559, ENSG00000275613, ENSG00000275646, ENSG00000275674, ENSG00000275948, ENSG00000276089, ENSG00000276784, ENSG00000276805, ENSG00000276965, ENSG00000277072, ENSG00000277108, ENSG00000277112, ENSG00000277142, ENSG00000277324, ENSG00000277496,
ENSG00000277524, ENSG00000277599, ENSG00000277602, ENSG00000277782, ENSG00000278013, ENSG00000278050, ENSG00000278144, ENSG00000278987, ENSG00000279014, ENSG00000279069, ENSG00000279114, ENSG00000279122, ENSG00000279126, ENSG00000279137, ENSG00000279172, ENSG00000279198, ENSG00000279283, ENSG00000279306, ENSG00000279322, ENSG00000279344, ENSG00000279412, ENSG00000279422, ENSG00000279423, ENSG00000279473, ENSG00000279491,
ENSG00000279504, ENSG00000279569, ENSG00000279584, ENSG00000279593, ENSG00000279602, ENSG00000279605, ENSG00000279613, ENSG00000279631, ENSG00000279656, ENSG00000279673, ENSG00000279692, ENSG00000279742, ENSG00000279775, ENSG00000279799, ENSG00000279821, ENSG00000279841, ENSG00000279901, ENSG00000280057, ENSG00000280087, ENSG00000280129, ENSG00000280132, ENSG00000280152, ENSG00000280161, ENSG00000280187, ENSG00000280233,
ENSG00000280254, ENSG00000280303, ENSG00000280326, ENSG00000280331, ENSG00000280417, ENSG00000280429, ENSG00000280554, ENSG00000280571, ENSG00000280671, ENSG00000280987, ENSG00000281010, ENSG00000281162, ENSG00000281311, ENSG00000281501, ENSG00000282278, ENSG00000282827, ENSG00000282870, ENSG00000282995, ENSG00000283023, ENSG00000283189, ENSG00000283208, ENSG00000283219, ENSG00000283228, ENSG00000283277, ENSG00000283299,
ENSG00000283304, ENSG00000283352, ENSG00000283411, ENSG00000283563, ENTPD2, ENTPD3-AS1, ENTPD5, ENTPD6, ENTR1, ENTREP3, EOGT, EOMES, EP300, EP400, EP400P1, EPAS1, EPB41, EPB41L2, EPB41L5, EPC1, EPC1-AS1, EPC2, EPCAM, EPCIP-AS1, EPDR1,
EPHA2, EPHB4, EPHX1, EPHX2, EPM2A, EPM2A-DT, EPM2AIP1, EPN1, EPO, EPOP, EPOR, EPRS1, EPS15, EPS8, EPS8L1, EPS8L2, ERAP1, ERBB3, ERBIN, ERC1, ERCC1, ERCC6L2, ERCC6L2-AS1, EREG, ERF,
ERFE, ERG28, ERGIC1, ERI1, ERI2, ERICH1, ERICH6-AS1, ERLEC1, ERLIN2, ERMARD, ERMP1, ERN1, ERO1A, ERO1B, ERP29, ERRFI1, ERVK3-1, ESCO1, ESCO2, ESF1, ESPNL, ESR2, ESRP2, ESRRA, ESYT1,
ESYT2, ETAA1, ETF1, ETFA, ETNK1, ETNK1-DT, ETS1, ETS2, ETV2, ETV4, ETV5, ETV6, EVA1A, EVA1C, EVI5, EVL, EWSR1, EXD2, EXD3, EXOC2, EXOC3L4, EXOC5, EXOC7, EXOG, EXOSC10,
EXOSC3, EXOSC4, EXOSC8, EXTL1, EZH1, EZR, EZR-AS1, F11, F2, F2RL3, F7, F8, FAAP100, FAAP24, FABP5P3, FADS2, FAF1, FAF2, FAH, FAHD2A, FAM107B, FAM110B, FAM111A, FAM114A2, FAM117B,
FAM120B, FAM131A, FAM131B-AS2, FAM133B, FAM135A, FAM13A, FAM13B, FAM149B1, FAM151B, FAM162A, FAM168A, FAM168B, FAM174C, FAM180B, FAM184A, FAM186A, FAM187A, FAM193B, FAM20B, FAM216A, FAM222A, FAM222B, FAM227B, FAM229A, FAM230E,
FAM234A, FAM32A, FAM43B, FAM50A, FAM53A, FAM76B, FAM78A, FAM86EP, FAM89A, FAM8A1, FAM91A1, FANCA, FANCD2, FANCI, FAR2, FARP1, FARP2, FARSA, FASN, FASTK, FASTKD1, FASTKD4, FASTKD5, FAT1, FBF1,
FBH1, FBL, FBLN1, FBRS, FBRSL1, FBXL13, FBXL17, FBXL20, FBXL3, FBXL4, FBXL5, FBXL6, FBXL8, FBXO11, FBXO15, FBXO17, FBXO2, FBXO21, FBXO22, FBXO24, FBXO30, FBXO31, FBXO33, FBXO34, FBXO34-AS1,
FBXO36, FBXO38, FBXO4, FBXO42, FBXO45, FBXO46, FBXO5, FBXO6, FBXO7, FBXO8, FBXW11, FBXW2, FBXW5, FBXW7, FBXW8, FCGRT, FDFT1, FDPS, FDX1, FDXR, FEM1B, FEN1, FER1L5, FERMT1, FGD5-AS1,
FGF10, FGF11, FGF13, FGF19, FGF2, FGFR1, FGFR1OP2, FGFR2, FGFR3, FGFR4, FGFRL1, FGGY, FHDC1, FHL1P1, FHL2, FHL3, FHOD1, FIBCD1, FIBP, FIGLA, FIGN, FIGNL1, FILIP1L, FIP1L1, FIS1,
FITM2, FIZ1, FKBP10, FKBP2, FKBP4, FKBP5, FKBP8, FKBP9, FKBPL, FLJ38576, FLNA, FLOT1, FLVCR1, FLVCR1-DT, FLYWCH1, FMC1, FMC1-LUC7L2, FMNL3, FMO5, FN1, FN3K, FNBP4, FNDC3A, FNDC3B, FNIP1,
FNTA, FO704657.1, FOCAD-AS1, FOS, FOSB, FOSL1, FOXA1, FOXA2, FOXI3, FOXK2, FOXL2, FOXL2NB, FOXM1, FOXN3, FOXO3, FOXP1, FOXRED1, FPGS, FRA10AC1, FRAS1, FRAT1, FRAT2, FRG1, FRG1-DT, FRG1BP,
FRG1CP, FRG1HP, FRG1JP, FRMD8, FRS3, FRY, FRYL, FSCN1, FSD1L, FSIP1, FST, FTCD, FTH1, FTL, FTO, FTSJ3, FUBP1, FUBP3, FUCA2, FUNDC2, FURIN, FUS, FUT6, FUZ, FXR2,
FXYD5, G3BP1, G3BP2, G6PC3, G6PD, GAB1, GABARAPL2, GABBR1, GABPA, GABPB1, GABRE, GADD45B, GAK, GALE, GALK2, GALNS, GALNT11, GALNT2, GALNT4, GALNT7-DT, GALT, GANAB, GAPDH, GAPVD1, GAREM2,
GARIN5A, GARNL3, GARS1, GART, GAS2, GAS2L1, GAS5, GASK1B-AS1, GATA2, GATA3, GATA3-AS1, GATAD1, GATAD2A, GATAD2B, GATC, GATD1, GBA1, GBA1LP, GBX1, GCC1, GCC2-AS1, GCFC2, GCGR, GCLC, GCN1,
GDF15, GDF5, GDPD5, GEMIN4, GEMIN6, GEMIN7, GEMIN8, GEN1, GET1, GET4, GFI1, GFI1B, GFM1, GFM2, GFOD1, GFPT1, GFUS, GGA1, GGA2, GGA3, GGCX, GGH, GGNBP2, GGPS1, GHET1,
GHITM, GID8, GIGYF2, GINS1, GINS3, GINS4, GIPC1, GIPC2, GIPR, GIT1, GJD3, GK, GK5, GLA, GLB1, GLCCI1, GLDC, GLG1, GLMN, GLMP, GLO1, GLOD4, GLRX5P3, GLS, GLT8D2,
GLTPD2, GLUD1, GLUL, GLYCTK, GLYR1, GMCL2, GMEB1, GMFB, GMIP, GMNN, GMPR2, GNAI2, GNAS, GNB1, GNB1-DT, GNB2, GNB4, GNG3, GNG5, GNG7, GNL1, GNL2, GNL3, GNPDA1, GOLGA1,
GOLGA3, GOLGA8B, GOLM2, GOLPH3, GOLPH3L, GOPC, GORASP2, GOSR1, GOT2, GPAT4, GPBP1, GPBP1L1, GPC2, GPC3, GPER1, GPHN, GPI, GPLD1, GPN1, GPN2, GPN3, GPR108, GPR146, GPR157, GPR160,
GPR19, GPR199P, GPR3, GPRC5C, GPS2, GPSM3, GPT, GPX4, GRAMD1A, GRAMD2A, GRB10, GRB14, GRB2, GRB7, GREB1, GRINA, GRIPAP1, GRPEL1, GRPEL2, GRTP1, GRWD1, GSAP, GSDMD, GSE1, GSEC,
GSK3B, GSK3B-DT, GSKIP, GSN, GSPT1, GSR, GSTA4, GSTCD, GSTM2, GSTP1, GTF2A1, GTF2A1-AS1, GTF2A2, GTF2B, GTF2H1, GTF2H3, GTF2I, GTF2IP12, GTF3A, GTF3C1, GTF3C2, GTF3C2-AS2, GTF3C3, GTF3C5, GTPBP2,
GTPBP3, GTPBP4, GTPBP8, GUCD1, GUK1, GULP1, GUSB, GUSBP2, GXYLT1, GYG1, H1-0, H1-10, H1-2, H1-4, H2AC13, H2AC14, H2AC15, H2AC16, H2AC17, H2AC20, H2AC21, H2AC25, H2AC4, H2AC6, H2AZ2-DT,
H2BC11, H2BC12, H2BC13, H2BC15, H2BC16P, H2BC17, H2BC18, H2BC26, H2BC5, H2BC7, H2BC8, H3-3B, H3C1, H3C12, H3C6, H3C9P, H4C1, H4C11, H4C12, H4C4, H4C5, H4C8, H6PD, HAAO, HADHB,
HAGH, HAGHL, HAPSTR1, HARBI1, HAT1, HAUS2, HAUS4, HAUS6, HAUS8, HAVCR2, HAX1, HBM, HBP1, HBS1L, HCCS, HCCS-DT, HCFC1, HCFC1R1, HCFC2, HCG15, HCG20, HCG27, HCP5, HDAC1, HDAC11,
HDAC2, HDAC3, HDAC4, HDAC5, HDDC3, HDGF, HDLBP, HEATR3, HEATR5A, HEATR5A-DT, HEATR6, HEBP2, HECTD1, HECTD2, HECTD3, HECTD4, HELLS, HELQ, HEMK2, HERC1, HERC3, HERC4, HERPUD1, HERPUD2, HERPUD2-AS1,
HES2, HES6, HEXB, HEXIM1, HEXIM2, HFM1, HGS, HIBCH, HIF1A, HIGD1A, HINT3, HIP1, HIP1R, HIRA, HIRIP3, HIST1H3B, HIVEP1, HIVEP2, HJURP, HJV, HK2, HLA-DMA, HLCS, HLCS-AS1, HLF,
HLTF, HM13, HMBOX1, HMCES, HMG20A, HMG20B, HMGA1, HMGA2, HMGB1, HMGB2, HMGB3, HMGB3P22, HMGCL, HMGCR, HMGCS1, HMGN1, HMGN2, HMGN3, HMGN4, HMOX2, HMX3, HNF1A, HNF1A-AS1, HNF4G, HNRNPA1,
HNRNPA2B1, HNRNPAB, HNRNPC, HNRNPD, HNRNPF, HNRNPH1, HNRNPH3, HNRNPK, HNRNPL, HNRNPLL, HNRNPM, HNRNPR, HNRNPU, HNRNPUL1, HOMER1, HOMER3, HOMEZ, HOOK2, HOXA-AS3, HOXA4, HOXA6, HOXB-AS1, HOXB2, HOXB3, HOXB7,
HOXC-AS1, HOXC10, HP1BP3, HPCAL1, HPD, HPN, HPRT1, HPS1, HPS4, HPS5, HPS6, HPX, HRAS, HROB, HS1BP3-IT1, HS3ST3A1, HS3ST3B1, HS6ST1, HSD17B11, HSD3B7, HSDL2, HSF1, HSF2BP, HSF4, HSP90AA1,
HSP90AB1, HSP90B1, HSPA1A, HSPA1B, HSPA1L, HSPA4L, HSPA8, HSPA9, HSPB1, HSPD1, HSPE1, HSPE1-MOB4, HTATIP2, HTATSF1, HTRA2, HTT, HUS1, HYAL2, HYLS1, HYOU1, HYPK, IAH1, IBA57, IBA57-DT, ICA1L,
ICAM1, ICE1, ICE2, ID1, ID2, ID2-AS1, ID3, ID4, IDH1, IDH1-AS1, IDH3B, IDNK, IDS, IDUA, IER2, IER3, IER5L, IFFO2, IFITM2, IFNAR2, IFNGR1, IFNGR2, IFRD1, IFT140, IFT25,
IFT38, IFT46, IFT54, IFT56, IFT80, IFT81, IFT88, IFTAP, IGDCC3, IGF2BP1, IGF2BP2, IGF2BP3, IGFBP2, IGHMBP2, IGSF11, IK, IKBIP, IKBKG, IKZF1, IL15RA, IL38, IL4I1, IL4R, IL5, IL6ST,
IL6ST-DT, ILF2, ILF3, ILF3-DT, ILK, IMMP2L, IMMT, IMP3, IMP4, IMPA2, IMPACT, IMPDH1, IMPDH2, INAFM1, INAVA, INF2, ING1, ING2, ING2-DT, ING3, ING5, INHA, INHBA, INHBE, INKA1,
INKA2, INO80B, INO80B-WBP1, INO80C, INO80E, INPPL1, INTS1, INTS10, INTS11, INTS12, INTS13, INTS14, INTS15, INTS2, INTS3, INTS5, INTS6, INTS6-AS1, INTS6L-AS1, INTS7, INTS9, IPO11, IPO4, IPO7, IPO8,
IPO9, IPO9-AS1, IQANK1, IQCH, IQGAP2, IQSEC1, IRAG1-AS1, IRAK1, IRAK4, IREB2, IRF1, IRF2, IRF2-DT, IRF2BP2, IRF2BPL, IRF7, IRF9, IRS1, IRS2, IRX3, ISG20, ISL2, ISLR2, IST1, ISY1,
ISY1-RAB43, ISYNA1, ITFG1, ITFG2-AS1, ITGA3, ITGA7, ITGA9-AS1, ITGAE, ITGAV, ITGB1, ITGB1-DT, ITGB3, ITGB3BP, ITGB4, ITGB5, ITIH1, ITM2B, ITPA, ITPK1, ITPKC, ITPR1, ITPR1-DT, ITPR3, ITPRIP, ITPRIPL2,
ITSN1, ITSN2, IZUMO1, IZUMO4, JADE1, JADE2, JAGN1, JAK3, JARID2, JDP2, JMJD4, JMJD6, JMJD8, JOSD1, JPH4, JPT1, JPT2, JPX, JRK, JRKL, JUN, JUND, JUP, KANK2, KANSL1,
KANSL1-AS1, KANSL2, KANSL3, KASH5, KAT2A, KAT2B, KAT5, KAT6A, KAT6B, KAT7, KAT8, KATNA1, KATNAL1, KATNAL2, KATNBL1, KAZALD1, KAZALD1-DT, KAZN, KBTBD11-OT1, KBTBD2, KBTBD3, KBTBD4, KCMF1, KCNAB2, KCNC3,
KCNG3, KCNH1, KCNH2, KCNIP2, KCNIP2-AS1, KCNJ11, KCNK1, KCNK4-CATSPERZ, KCNK5, KCNQ1DN, KCNQ1OT1, KCNQ4, KCTD13, KCTD15, KCTD18, KCTD2, KCTD20, KCTD21-AS1, KCTD3, KCTD5, KCTD9, KDELR1, KDELR2, KDM1A, KDM2A,
KDM2B, KDM3A, KDM3B, KDM4B, KDM5A, KDM5B, KDM5D, KDM6A, KDM6B, KDM7A, KDM7A-DT, KDM8, KDSR, KHDC4, KHDRBS1, KHK, KHNYN, KHSRP, KIAA0232, KIAA0319L, KIAA0753, KIAA0930, KIAA1143, KIAA1191, KIAA1586,
KIAA1958, KIAA2013, KIAA2013P1, KIDINS220, KIF12, KIF13A, KIF14, KIF15, KIF16B, KIF18A, KIF18B, KIF20B, KIF21A, KIF22, KIF25, KIF27, KIF3B, KIF5B, KIFBP, KIFC1, KIFC2, KIFC3, KIZ, KLC1, KLF10,
KLF11, KLF16, KLF2, KLF2-DT, KLF3, KLF4, KLF5, KLF6, KLHDC1, KLHDC2, KLHDC3, KLHDC4, KLHDC8B, KLHL12, KLHL14, KLHL21, KLHL27, KLHL35, KLHL42, KLHL5, KLHL8, KLLN, KMT2A, KMT2C, KMT2D,
KMT2E, KMT5A, KMT5B, KNL1, KNTC1, KPNA1, KPNA2, KPNA5, KPNA7, KPNB1, KPNB1-DT, KPTN, KRAS, KRI1, KRIT1, KRT18, KRT19, KRT8, KRT8P12, KRTCAP3, KSR1, L2HGDH, LACTB2, LAMA5, LAMB2,
LAMC3, LAMP1, LAMTOR1, LAMTOR2, LAMTOR3, LANCL2, LAP3, LAPTM4B, LARGE2, LARP1, LARP1B, LARP7, LARS2, LAS1L, LASP1, LATS1, LATS2, LBHD1, LCAT, LCMT1, LCOR, LCORL, LDAH, LDB1, LDHA,
LDHB, LDLR, LEFTY1, LEMD1, LEMD2, LENG1, LENG8, LENG8-AS1, LEO1, LGALS8, LGR4, LHPP, LHX1, LHX1-DT, LIAT1, LIG1, LIG3, LIG4, LIMD1, LIMD2, LIME1, LIMK2, LIMS1, LIN28B, LIN7C,
LINC00237, LINC00240, LINC00467, LINC00471, LINC00607, LINC00620, LINC00629, LINC00680, LINC00853, LINC00857, LINC00881, LINC00886, LINC00910, LINC00933, LINC01012, LINC01022, LINC01089, LINC01126, LINC01132, LINC01134, LINC01260, LINC01275, LINC01291, LINC01347, LINC01409,
LINC01465, LINC01547, LINC01549, LINC01554, LINC01558, LINC01569, LINC01586, LINC01619, LINC01623, LINC01625, LINC01635, LINC01637, LINC01730, LINC01767, LINC01775, LINC01780, LINC01909, LINC01962, LINC01970, LINC02008, LINC02166, LINC02193, LINC02288, LINC02356, LINC02363,
LINC02387, LINC02432, LINC02453, LINC02482, LINC02487, LINC02569, LINC02590, LINC02593, LINC02739, LINC02760, LINC02766, LINC02846, LINC02875, LINC02901, LINC02958, LINC02961, LINC02971, LINC02980, LINC02983, LINC03008, LINC03009, LINC03014, LINC03048, LINC03051, LIPT1,
LITATS1, LLGL2, LMAN1, LMBR1, LMBRD1, LMNTD2, LMO2, LMO4, LMO7, LMTK3, LNCMB1, LNPEP, LNX2, LOC100128079, LOC100128093, LOC100131496, LOC100287808, LOC100289230, LOC100422497, LOC100505942, LOC100506235, LOC100507053, LOC100996437, LOC101926907, LOC101927687,
LOC101927702, LOC101928053, LOC101928295, LOC101929408, LOC101929566, LOC101929657, LOC102723324, LOC102724849, LOC105369167, LOC105371062, LOC105371129, LOC105372430, LOC105372435, LOC105372705, LOC105372710, LOC105372753, LOC105372988, LOC105376292, LOC107984948, LOC122526780, LOC124900193, LOC124900217, LOC124900275, LOC124900291, LOC124900329,
LOC124900339, LOC124900370, LOC124900375, LOC124900380, LOC124900383, LOC124900399, LOC124900516, LOC124901355, LOC124901405, LOC124901582, LOC124902752, LOC124902827, LOC124903031, LOC124903629, LOC124904039, LOC124904072, LOC124904116, LOC124904154, LOC124904522, LOC124904631, LOC124904642, LOC124904695, LOC124904890, LOC124904917, LOC124904965,
LOC124904972, LOC124904975, LOC124906712, LOC127814295, LOC389602, LOC400026, LOH12CR2, LONP1, LONRF1, LONRF3, LOXL3, LPCAT4, LPP-AS2, LRAT, LRATD2, LRCH3, LRCH4, LRG1, LRIF1, LRMDA, LRP10, LRP12, LRP2BP, LRP3, LRP5,
LRP6, LRP8, LRPAP1, LRRC23, LRRC24, LRRC37A3, LRRC37A6P, LRRC41, LRRC51, LRRC56, LRRC57, LRRC59, LRRC61, LRRC8B, LRRC8D, LRRC8E, LRRCC1, LRRFIP1, LRRK1, LRWD1, LSAMP, LSG1, LSM10, LSM11, LSM12,
LSM14A, LSM14B, LSM4, LSM5, LSM7, LSM8, LSR, LTA4H, LTAP1, LTB4R2, LTBP2, LTBP3, LTBP4, LTO1, LTV1, LUC7L2, LUC7L3, LUZP1, LY6G5C, LY6G6D, LYL1, LYNX1, LYPD2, LYPLA1, LYPLA2,
LYRM1, LYSET, LYSMD3, LYSMD4, LZIC, LZTR1, LZTS2, MACIR, MACO1, MACROD1, MACROH2A1, MAD2L1BP, MAD2L2, MADCAM1, MADD, MAEA, MAF1, MAFG, MAFG-AS1, MAFK, MAGED2, MAGEF1, MAGI1, MAGI3, MAGIX,
MAHAC, MAIP1, MALAT1, MALSU1, MAML1, MAML3, MAN1A1, MAN1A2, MAN1B1, MAN2B1, MAN2C1, MANBAL, MANF, MANSC1, MAP1LC3B, MAP2K1, MAP2K2, MAP2K5, MAP2K5-DT, MAP3K11, MAP3K12, MAP3K20, MAP3K4, MAP3K5, MAP3K7,
MAP3K9, MAP3K9-DT, MAP4K3, MAP4K3-DT, MAP4K4, MAP4K5, MAP7D1, MAPDA, MAPK1, MAPK1IP1L, MAPK3, MAPK6, MAPK6-DT, MAPK8, MAPK8IP1P1, MAPK8IP3, MAPK9, MAPK9-DT, MAPRE1, MAPT, MARCHF6, MARCHF6-DT, MARCHF7, MARCHF8, MARCKS,
MARF1, MARK4, MARS1, MARVELD1, MASCRNA, MASTL, MAT2A, MATK, MATN3, MATN4, MATR3, MAVS, MAZ, MBD2, MBD4, MBD5, MBD6, MBIP, MBNL1, MBTD1, MBTPS1, MBTPS2, MC1R, MCAM, MCCC2,
MCEE, MCF2L, MCFD2, MCIDAS, MCL1, MCM2, MCM4, MCM9, MCMBP, MCOLN1, MCPH1, MCPH1-DT, MCRIP1, MCRIP2, MCTS2, MDC1, MDH1, MDH2, MDK, MDM2, MDM4, MDN1, MDP1, ME1, MEA1,
MEAF6, MECOM, MECP2, MECR, MED1, MED13L, MED15, MED16, MED18, MED22, MED23, MED26, MED29, MED7, MED8, MEF2A, MEF2C, MEF2C-AS1, MEF2D, MEIKIN, MEIS2, MELTF, MELTF-AS1, MEMO1, MEPCE,
MET, METAP1, METAP1D, Metazoa_SRP, METRN, METTL1, METTL15, METTL21A, METTL22, METTL23, METTL25, METTL26, METTL2B, METTL4, METTL5, METTL8, METTL9, MFAP1, MFAP3, MFF, MFF-DT, MFN2, MFSD11, MFSD12, MFSD8,
MGA, MGAT1, MGAT4B, MGME1, MGRN1, MHENCR, MIA2, MIA2-AS1, MIB1, MIB2, MICA, MICAL1, MICAL3, MICALL1, MICU2, MID1IP1, MIDEAS, MIDEAS-AS1, MIDN, MIEN1, MIER1, MIER2, MIF4GD, MIF4GD-DT, MILIP,
MIMS1, MIMT1, MINCR, MINDY1, MINDY2, MINDY2-DT, MIR1289-1, MIR1302-3, MIR141, MIR142HG, MIR153-1, MIR1538, MIR181A2HG, MIR1915, MIR193A, MIR193BHG, MIR200C, MIR22HG, MIR300, MIR3143, MIR3153, MIR3188, MIR3189, MIR320A, MIR34AHG,
MIR3613, MIR3680-1, MIR378A, MIR3913-1, MIR3928, MIR4269, MIR4422HG, MIR4430, MIR4437, MIR4449, MIR4453HG, MIR4470, MIR4492, MIR4505, MIR4512, MIR4515, MIR4521, MIR4522, MIR4530, MIR4638, MIR4664, MIR4678, MIR4718, MIR4726, MIR4734,
MIR4754, MIR4756, MIR4757, MIR4999, MIR5087, MIR5091, MIR5093, MIR5188, MIR548AL, MIR548AW, MIR549A, MIR5591, MIR570, MIR5787, MIR6089, MIR6090, MIR616, MIR624, MIR6728, MIR6763, MIR6815, MIR6821, MIR6892, MIR7-3, MIR7-3HG,
MIR760, MIR762HG, MIR933, MIRLET7I, MIS12, MIS18A-AS1, MISP3, MIX23, MIXL1, MKKS, MKLN1, MKLN1-AS, MKNK2, MKRN1, MKRN2, MKRN3, MLEC, MLH1, MLH3, MLLT1, MLLT10, MLLT6, MLST8, MLX, MMP11,
MMP14, MMP15, MMP24OS, MMRN2, MNAT1, MND1, MNT, MOB1A, MOB1B, MOB3A, MOCOS, MOGS, MON2, MORC2, MORC2-AS1, MORC3, MORF4L1, MORF4L2, MOV10, MOV10L1, MPC1, MPC2, MPDU1, MPDU1-AS1, MPG,
MPHOSPH10, MPHOSPH9, MPLKIP, MPND, MPPE1, MPST, MRAP2, MRC2, MRFAP1, MRFAP1L2, MRGBP, MRM3, MRNIP, MROH6, MROH8, MRPL1, MRPL14, MRPL15, MRPL16, MRPL20, MRPL20-AS1, MRPL21, MRPL24, MRPL28, MRPL3,
MRPL30, MRPL38, MRPL39, MRPL4, MRPL40, MRPL44, MRPL45, MRPL47, MRPL48, MRPL54, MRPL58, MRPL9, MRPS10, MRPS14, MRPS15, MRPS18C, MRPS2, MRPS22, MRPS24, MRPS26, MRPS27, MRPS28, MRPS30, MRPS30-DT, MRPS31,
MRPS31P5, MRPS35, MRPS5, MRPS7, MRRF, MRTO4, MSANTD4, MSH2, MSH4, MSH5, MSH5-SAPCD1, MSH6, MSI2, MSL1, MSL2, MSRB1, MSRB2, MSX1, MT-RNR1, MT-RNR2, MT-TF, MT-TP, MT-TV, MT1E, MTA3,
MTCH1, MTCH2, MTDH, MTERF1, MTERF3, MTERF4, MTF1, MTF2, MTFMT, MTG1, MTG2, MTHFD1, MTHFD1L, MTHFD2L, MTHFS, MTHFSD, MTIF2, MTMR1, MTMR10, MTMR12, MTMR14, MTMR4, MTOR, MTR, MTRES1,
MTRF1, MTRF1L, MTRFR, MTSS1, MTSS2, MTX1, MTX2, MUS81, MVD, MVK, MVP, MXD1, MXI1, MXRA7, MXRA8, MYADM, MYC, MYCBP2, MYCBP2-AS1, MYCBPAP, MYDGF, MYH9, MYH9-DT, MYL12-AS1, MYL12A,
MYL12B, MYL6, MYL6B, MYLIP, MYNN, MYO15B, MYO18A, MYO1B, MYO1B-AS1, MYO1C, MYO3B-AS1, MYO9B, MYRF, MYRF-AS1, MYSM1, MZB1, MZF1, MZT2A, MZT2B, N4BP2, N4BP2L1, N4BP3, NAA15, NAA25, NAA38,
NAA50, NAB1, NABP1, NABP2, NACA, NACC1, NACC2, NADK, NADK2, NADSYN1, NAE1, NAF1, NAGK, NAGLU, NAGPA, NAGS, NAIF1, NAMPT, NAMPT-AS1, NANS, NAPEPLD, NAPG, NAPRT, NARF, NARF-AS2,
NARS1, NASP, NAT10, NAT14, NAT9, NAV2, NAV2-AS3, NAXD, NBAS, NBEAL1, NBEAL2, NBN, NBPF1, NBR1, NBR2, NCAM2, NCAPD2, NCAPG2, NCBP2, NCBP2AS2, NCBP3, NCDN, NCK1, NCK1-DT, NCKAP5L,
NCKIPSD, NCOA1, NCOA2, NCOA3, NCOA5, NCOA6, NCOA7, NCOR1, NCOR2, NDC80, NDE1, NDEL1, NDFIP2, NDFIP2-AS1, NDRG2, NDST1, NDUFA11, NDUFA12, NDUFA13, NDUFA2, NDUFA6, NDUFA6-DT, NDUFA7, NDUFAF1, NDUFAF3,
NDUFAF5, NDUFAF6, NDUFAF8, NDUFB1, NDUFB10, NDUFB11, NDUFB5, NDUFB9, NDUFC1, NDUFC2, NDUFC2-KCTD14, NDUFS2, NDUFS3, NDUFS4, NDUFS7, NDUFV2, NDUFV2-AS1, NEAT1, NECAB3, NEDD4, NEDD4L, NEDD8, NEDD8-MDP1, NEDD9, NEIL3,
NEK11, NEK3, NEK5, NEK7, NEK8, NEK9, NELFA, NELFE, NEMF, NEMP2, NEMP2-DT, NENF, NEO1, NET1, NETO2, NEU1, NEURL2, NEURL3, NFAT5, NFATC1, NFATC2IP, NFATC3, NFATC4, NFE2L1, NFE2L1-DT,
NFE2L2, NFE2L3, NFIA, NFIB, NFIC, NFIL3, NFIX, NFKB1, NFKB2, NFKBIA, NFKBID, NFKBIL1, NFKBIZ, NFRKB, NFS1, NFYC, NGDN, NGLY1, NGRN, NHLRC3, NHSL1, NICN1, NICOL1, NID1, NIFK,
NIFK-AS1, NINL, NIP7, NIPBL, NIT1, NKAPD1, NKD1, NKIRAS1, NKRF, NKTR, NLE1, NLRX1, NMB, NMD3, NME1, NME1-NME2, NME4, NMNAT1, NMRAL1, NMT2, NNT, NOB1, NOC4L, NOCT, NOL10,
NOL12, NOL3, NOL4L, NOL7, NOLC1, NOM1, NOMO1, NOP2, NOP53, NOP56, NOP58, NOS3, NOSIP, NOTCH4, NOTUM, NOXA1, NPAS2, NPC1, NPIPB2, NPL, NPLOC4, NPRL3, NPW, NQO1, NQO1-DT,
NQO2, NQO2-AS1, NR1D2, NR1H2, NR1H3, NR2C1, NR2C2, NR2F1, NR2F1-AS1, NR2F2, NR2F6, NR3C1, NR4A2, NR5A2, NR6A1, NRARP, NRAS, NRAV, NRBF2, NRBP1, NRBP2, NRDC, NRDE2, NREP, NRF1,
NRIP3, NRIP3-DT, NRM, NRSN2, NRSN2-AS1, NSA2, NSD1, NSD2, NSD3, NSFL1C, NSL1, NSMAF, NSMCE1-DT, NSMCE4A, NSMF, NSUN2, NSUN4, NT5C, NT5C3B, NT5DC2, NT5M, NTAQ1, NTMT1, NUB1, NUCB1,
NUCB1-AS1, NUCB2, NUCKS1, NUCLEOLIN, NUDCD3, NUDT3, NUDT4, NUDT8, NUDT9, NUF2, NUFIP2, NUMA1, NUP133, NUP153, NUP155, NUP160, NUP210, NUP42, NUP43, NUP54, NUP58, NUP62, NUP85, NUP93, NUP93-DT,
NUP98, NUTF2, NVL, NXF1, NXN, NXT1, NXT2, NYAP1, OARD1, OAT, OAZ1, OAZ2, OAZ3, OBSL1, OCEL1, OCIAD1, ODAD1, ODC1, ODF2, ODR4, OGA, OGDH, OGFOD2, OGT, OIP5-AS1,
OLA1, OLFM2, OPA1, OPLAH, OPN3, OPN5, OPRL1, OR2B6, OR4G3P, OR5B21, ORAI3, ORC2, ORC3, ORC4, ORC5, ORC6, ORMDL1, ORMDL3, OSBPL10, OSBPL3, OSBPL5, OSBPL8, OSBPL9, OSGEP, OSGEPL1,
OSGEPL1-AS1, OSGIN2, OSMR, OSR2, OSTM1, OTUB1, OTUD4, OTUD5, OTUD7B, OTX1, OXLD1, OXR1, OXSR1, P2RX4, P2RY11, P3H4, P4HA1, P4HB, PABPC1, PABPC1L, PABPC4, PABPN1, PACRG, PACSIN2, PAF1,
PAFAH1B1, PAFAH1B2, PAFAH1B3, PAFAH2, PAICS, PAIP1, PAIP2, PAK1, PAK2, PALM3, PALS1, PAM, PAN3, PANK1-AS1, PANK2, PANX1, PAOX, PAPSS1, PAQR9, PAQR9-AS1, PARAIL, PARD3, PARD6B, PARGP1, PARK7,
PARL, PARN, PARP10, PARP12, PARP8, PARP9, PATL2, PATZ1, PAWRP1, PAXBP1, PAXBP1-AS1, PAXIP1, PAXIP1-DT, PBLD, PBRM1, PBX2, PC, PCBD1, PCBD2, PCBP1, PCBP1-AS1, PCBP2, PCBP4, PCCB, PCDH1

Factor: PRPF4 (pre-mRNA splicing tri-snRNP complex factor PRPF4)
